Organism: Homo sapiens
Source: Enrichr library Human Phenotype Ontology
Set type: genes associated with a phenotype
Resource: http://www.human-phenotype-ontology.org/

Genes (10):
- CLIP2 (CAP-Gly domain containing linker protein 2)
- GTF2I (general transcription factor IIi)
- RAI1 (retinoic acid induced 1)
- ELN (elastin)
- RFC2 (replication factor C subunit 2)
- FLII (FLII actin remodeling protein)
- GTF2IRD1 (GTF2I repeat domain containing 1)
- TBL2 (transducin beta like 2)
- BAZ1B (bromodomain adjacent to zinc finger domain 1B)
- LIMK1 (LIM domain kinase 1)

Set: Hyperacusis (HP:0010780)
